GO term: nuclear replication fork
Species: Sus scrofa
Database: Gene Ontology annotations
Description: The Y-shaped region of a nuclear replicating DNA molecule, resulting from the separation of the DNA strands and in which the synthesis of new strands takes place. Also includes associated protein complexes.
Identifier: GO:0043596
Parent terms: is a replication fork; part of nuclear chromosome
Child terms with annotated genes: replication fork protection complex (2); nuclear replisome (18)
Aspect: cellular component
Evidence codes: IBA biological aspect of ancestor; IEA electronic annotation

Genes annotated directly (7):
- BAZ1B (bromodomain adjacent to zinc finger domain 1B): colocalizes with, IEA
- EME2 (essential meiotic structure-specific endonuclease subunit 2): is active in, IEA
- MCM10 (minichromosome maintenance 10 replication initiation factor): is active in, IBA
- MUS81 (MUS81 structure-specific endonuclease subunit): is active in, IEA | located in, IEA
- PARP1 (poly(ADP-ribose) polymerase 1): is active in, IEA
- SMARCA5 (SWI/SNF related, matrix associated, actin dependent regulator of chromatin, subfamily a, member 5): colocalizes with, IEA
- WDHD1 (WD repeat and HMG-box DNA binding protein 1): is active in, IBA

Genes annotated directly: located in, IEA (7):
HLTF, RAD51C, REV1, SMARCAD1, TREX1, XRCC3, ZMIZ2

Genes annotated directly: is active in, IBA | located in, IEA (4):
ETAA1 MMS22L TONSL ZRANB3

Further genes annotated to more specific terms (19):
- RPA1 (replication protein A1)
- HELB (DNA helicase B)
- POLD1 (DNA polymerase delta 1, catalytic subunit)
- POLD4 (DNA polymerase delta 4, accessory subunit)
- POLA2 (DNA polymerase alpha 2, accessory subunit)
- POLD3 (DNA polymerase delta 3, accessory subunit)
- PRPF19 (pre-mRNA processing factor 19)
- POLD2 (DNA polymerase delta 2, accessory subunit)
- BCAS2 (BCAS2 pre-mRNA processing factor)
- RPA2 (replication protein A2)
- PRIM2 (DNA primase subunit 2)
- RPA3 (replication protein A3)
- SMARCAL1 (SWI/SNF related, matrix associated, actin dependent regulator of chromatin, subfamily a like 1)
- POLA1 (DNA polymerase alpha 1, catalytic subunit)
- TWNK (twinkle mtDNA helicase)
- TIMELESS (timeless circadian regulator)
- TIPIN (TIMELESS interacting protein)
- XPA (XPA, DNA damage recognition and repair factor)
- PRIM1 (DNA primase subunit 1)
